# somite 24

Organism: Mus musculus
Source: Alliance of Genome Resources curated wild-type expression
Aspect: anatomical structure

Genes expressed here (3):
- Hoxd8 (homeobox D8): (TS15, RNA in situ) PMID:11311170
- Hoxa9 (homeobox A9): (TS18, RNA in situ) PMID:40082722
- Pax1 (paired box 1): (TS15, RNA in situ) PMID:7915533

Identifier: EMAPA:16612
Parent terms: is a trunk somite; part of trunk paraxial mesenchyme
